# familial isolated congenital asplenia

Organism: Homo sapiens
Source: GenCC gene-disease validity submissions

Genes (2):
- RPSA (ribosomal protein SA): definitive (autosomal dominant, Ambry Genetics); strong (autosomal dominant, Labcorp Genetics (formerly Invitae)) PMID:23579497 PMID:25985138; supportive (autosomal dominant, Orphanet) PMID:23579497; strong (autosomal dominant, PanelApp Australia) PMID:23579497 PMID:31498527
- NKX2-5 (NK2 homeobox 5): supportive (autosomal dominant, Orphanet) PMID:22560297

Identifier: MONDO:0010066
